microRNA set: immune response-regulating cell surface receptor signaling pathway
Species: Homo sapiens
Database: miEAA, miRPathDB GO Biological process mature

microRNAs (22):
- hsa-miR-125a-5p
- hsa-miR-126-3p
- hsa-miR-132-3p
- hsa-miR-139-5p
- hsa-miR-143-3p
- hsa-miR-145-5p
- hsa-miR-148a-3p
- hsa-miR-155-5p
- hsa-miR-196b-3p
- hsa-miR-199a-5p
- hsa-miR-200b-3p
- hsa-miR-200c-3p
- hsa-miR-214-3p
- hsa-miR-218-1-3p
- hsa-miR-224-5p
- hsa-miR-33b-5p
- hsa-miR-34a-5p
- hsa-miR-429
- hsa-miR-451a
- hsa-miR-493-3p
- hsa-miR-668-3p
- hsa-miR-6755-3p
